MP_ABNORMAL_MOTOR_LEARNING
Mus musculus, MSigDB 2026.2.Mm, Mammalian Phenotype Ontology

anomaly in the ability to repeat a motor task requiring well coordinated movements and balance; measures cerebellar dependent learning

Exact source: MP:0002804

Members (62):
Vim Htt Arhgap44 Nrcam Pitx3 Chrna4 Adck2 Hcn1 Unc13c Neu2 Cers1 Kansl1 Shank3 Slc24a2 Trappc9 Nqo2 Tspan6 Slc6a8 Phyhipl Gjc2 Dscam Ddc Atg4b Grid2 Mid1
Rora Ip6k3 Arid1b Ube3a Gpr37l1 Hspb2 Stau2 Pex5l Rac3 C1ql1 Atm Als2 Zdhhc13 Arl6ip5 Sst Plat Fa2h Bcl2l2 Src Car8 Slc24a3 Gpr88 Park7 Foxp2 Rab39b
Mapt Kcnt1 Nrxn1 Cdc42ep4 Pcp4 Srcin1 Zfyve26 Grm4 Apod Dock3 Mecp2 Cntnap3
